GO term: fascia adherens
Species: Macaca mulatta
Database: Gene Ontology annotations
Description: A cell-cell junction that contains the transmembrane protein N-cadherin, which interacts with identical molecules from neighbouring cells to form a tight mechanical intercellular link; forms a large portion of the intercalated disc, the structure at which myofibrils terminate in cardiomyocytes.
Identifier: GO:0005916
Parent terms: is a cell-cell junction; part of intercalated disc
Aspect: cellular component
Evidence codes: IBA biological aspect of ancestor; IEA electronic annotation

Genes annotated directly (1):
- CTNNA3 (catenin alpha 3): is active in, IBA | located in, IEA

Genes annotated directly: located in, IEA (7):
ACTN1, CDH2, CTNNB1, DES, GJA1, NRAP, SPTAN1
